Z-WEHD-FMK
Homo sapiens, Probes & Drugs

Targets (5):
- CASP7 (caspase 7): biochemical pActivity 6.24
- CASP8 (caspase 8): biochemical pActivity 6.66
- CASP5 (caspase 5): biochemical pActivity 6.47
- CTSB (cathepsin B): biochemical pActivity 5.22
- CASP9 (caspase 9): biochemical pActivity 6.62
